Relations of Homo sapiens TRIP12 in curated interaction databases, through Pathway Commons

TRIP12 interacts with ABT1 (BioGRID) [PMID 33961781]; ACTN4 (BioGRID) [PMID 35831314]; AKR1A1 (BioGRID) [PMID 33961781]; ALYREF (BioGRID) [PMID 22939629]; ANOS1 (BioGRID) [PMID 33961781]; APEX1 (BioGRID) [PMID 34079125]; ARL16 (BioGRID) [PMID 35844135]; ARL4D (BioGRID) [PMID 35844135]; ATF7IP (IntAct/HPRD) [PMID 15231748]; ATG16L1 (BioGRID) [PMID 30196744]; ATP1A1 (BioGRID) [PMID 35681168]; BCAT1 (IntAct/BioGRID) [PMID 26186194, 28514442, 33961781]; BRD3 (BioGRID) [PMID 30554943]; BRD4 (BioGRID) [PMID 30554943, 33567268]; CAPN1 (IntAct/BioGRID) [PMID 28514442, 33961781]; CARNS1 (IntAct/BioGRID/HPRD) [PMID 12421765]; CBX3 (BioGRID) [PMID 34079125]; CCDC8 (BioGRID) [PMID 24711643]; CCDC85A (BioGRID) [PMID 33961781]; CCNF (BioGRID) [PMID 33729478]; CCT8L2 (BioGRID) [PMID 33961781]; CDK9 (BioGRID) [PMID 17643375]; CDKN2A (IntAct/DIP/BioGRID) [PMID 20208519, 22561347, 23034180, 24769896, 27323397]; CELSR3 (IntAct/HPRD) [PMID 12421765, 14681467]; CENPA (BioGRID) [PMID 34079125].
TRIP12 interacts with CEP19 (IntAct/BioGRID) [PMID 26638075]; CERS2 (BioGRID) [PMID 33961781]; CFTR (IntAct/BioGRID) [PMID 17110338, 36012204]; CHD4 (BioGRID) [PMID 32744500]; CIT (BioGRID) [PMID 31586073]; CLSTN1 (IntAct/BioGRID/HPRD) [PMID 12421765]; CPSF1 (BioGRID) [PMID 29395067]; CUL2 (BioGRID) [PMID 33567268]; CYTH4 (BioGRID) [PMID 33961781]; DCPS (BioGRID) [PMID 29478914]; DCTN3 (BioGRID) [PMID 33961781]; DDRGK1 (BioGRID) [PMID 32807901]; DISC1 (IntAct) [PMID 31413325]; DNAI2 (BioGRID) [PMID 33961781]; DOT1L (BioGRID) [PMID 35850772]; DSCR9 (IntAct) [PMID 35914814]; DYRK1A (BioGRID) [PMID 31024071]; ECT2 (BioGRID) [PMID 32929379]; EED (BioGRID) [PMID 24457600]; EEF1AKMT3 (BioGRID) [PMID 33961781]; EIF3I (IntAct/BioGRID) [PMID 26186194, 28514442, 33961781]; ERG (BioGRID) [PMID 27626314]; ESR1 (IntAct/BioGRID) [PMID 21182205]; EXOSC9 (IntAct/BioGRID) [PMID 26496610]; EZH2 (BioGRID) [PMID 27634302].
TRIP12 interacts with FBXO32 (BioGRID) [PMID 33462405]; FBXW7 (BioGRID) [PMID 33658012, 33824312]; FGFBP1 (BioGRID) [PMID 33961781]; GBA1 (BioGRID) [PMID 34644545]; GGH (BioGRID) [PMID 33961781]; GNL3 (BioGRID) [PMID 24769896]; GSK3B (BioGRID) [PMID 34729304]; GSTM3 (BioGRID) [PMID 33961781]; H1-1 (BioGRID) [PMID 33961781]; H2AC4 (BioGRID) [PMID 27248496]; H2AC8 (BioGRID) [PMID 27248496]; H2AJ (BioGRID) [PMID 33961781]; H2BC10 (IntAct/BioGRID) [PMID 25281560, 34079125]; H2BC21 (BioGRID) [PMID 35271311]; H2BC3 (BioGRID) [PMID 27248496]; H2BC4 (IntAct/BioGRID) [PMID 25281560, 34079125]; H2BC6 (IntAct/BioGRID) [PMID 25281560, 34079125]; H2BC7 (IntAct/BioGRID) [PMID 25281560, 34079125]; H2BC8 (IntAct/BioGRID) [PMID 25281560, 34079125]; H3-3A (BioGRID) [PMID 36089195]; H3-3B (BioGRID) [PMID 36089195]; H3C1 (BioGRID) [PMID 34079125, 36089195]; H3C10 (BioGRID) [PMID 34079125, 36089195]; H3C11 (BioGRID) [PMID 34079125, 36089195]; H3C12 (BioGRID) [PMID 34079125, 36089195].
TRIP12 interacts with H3C2 (BioGRID) [PMID 34079125, 36089195]; H3C3 (BioGRID) [PMID 34079125, 36089195]; H3C4 (BioGRID) [PMID 34079125, 36089195]; H3C6 (BioGRID) [PMID 34079125, 36089195]; H3C7 (BioGRID) [PMID 34079125, 36089195]; H3C8 (BioGRID) [PMID 34079125, 36089195]; H4C1 (BioGRID) [PMID 27248496, 30804502]; H4C11 (BioGRID) [PMID 27248496, 30804502]; H4C12 (BioGRID) [PMID 27248496, 30804502]; H4C13 (BioGRID) [PMID 27248496, 30804502]; H4C14 (BioGRID) [PMID 27248496, 30804502]; H4C15 (BioGRID) [PMID 27248496, 30804502]; H4C16 (BioGRID) [PMID 27248496, 30804502]; H4C2 (BioGRID) [PMID 27248496, 30804502]; H4C3 (BioGRID) [PMID 27248496, 30804502]; H4C4 (BioGRID) [PMID 27248496, 30804502]; H4C5 (BioGRID) [PMID 27248496, 30804502]; H4C6 (BioGRID) [PMID 27248496, 30804502]; H4C8 (BioGRID) [PMID 27248496, 30804502]; H4C9 (BioGRID) [PMID 27248496, 30804502]; HMGA2 (BioGRID) [PMID 36835656]; HMGN5 (BioGRID) [PMID 35271311]; HNRNPCL2 (BioGRID) [PMID 33961781]; HSCB (IntAct/BioGRID) [PMID 28380382]; IFI16 (IntAct/BioGRID) [PMID 25665578, 25693804].
TRIP12 interacts with ILF3 (BioGRID) [PMID 33961781]; JPH3 (BioGRID) [PMID 33961781]; JUN (IntAct) [PMID 25609649]; KBTBD7 (IntAct/BioGRID) [PMID 28514442, 33961781]; KCNE3 (BioGRID) [PMID 33961781]; KPNA1 (IntAct/BioGRID) [PMID 27705803]; KPNA5 (IntAct/BioGRID) [PMID 27705803]; KPNA6 (IntAct/BioGRID) [PMID 27705803]; KRAS (BioGRID) [PMID 27684187]; KRR1 (BioGRID) [PMID 33961781]; LCOR (IntAct) [PMID 35914814]; LGI1 (BioGRID) [PMID 33961781]; LMBR1L (BioGRID) [PMID 31073040]; LRPPRC (BioGRID) [PMID 35831314]; LRRC31 (BioGRID) [PMID 33005030]; MAP2K3 (BioGRID) [PMID 27684187]; MDC1 (BioGRID) [PMID 30179224]; MECP2 (IntAct/BioGRID) [PMID 28514442, 33961781]; MEN1 (BioGRID) [PMID 35850772]; MEPCE (BioGRID) [PMID 17643375]; MOB3C (BioGRID) [PMID 37536630]; MRPS6 (BioGRID) [PMID 33961781]; MTNR1A (IntAct/BioGRID) [PMID 26514267]; MTNR1B (IntAct/BioGRID) [PMID 26514267]; MYC (IntAct/DIP/BioGRID) [PMID 20208519, 29467282, 36424410].
TRIP12 interacts with NAE1 (BioGRID) [PMID 18627766]; NMI (BioGRID) [PMID 23034180]; NPAS1 (BioGRID) [PMID 33961781]; NPM1 (IntAct/DIP) [PMID 20208519]; NR2C2 (BioGRID) [PMID 30463901]; NRIP1 (IntAct) [PMID 35914814]; NUMA1 (BioGRID) [PMID 35271311]; NUP43 (BioGRID) [PMID 37689310]; NUPR1 (BioGRID) [PMID 32780723]; OBSL1 (BioGRID) [PMID 24711643]; OCIAD2 (IntAct/BioGRID) [PMID 30021884]; OGT (BioGRID) [PMID 32994395]; OPCML (IntAct/BioGRID) [PMID 28514442, 33961781]; OR6T1 (BioGRID) [PMID 33961781]; PARP1 (BioGRID) [PMID 32755579, 34079125]; PHF8 (IntAct/BioGRID) [PMID 26496610]; PIH1D1 (IntAct) [PMID 24656813]; PLBD1 (BioGRID) [PMID 33961781]; PLEKHA4 (BioGRID) [PMID 31091453]; POLR1D (BioGRID) [PMID 35271311]; POLR1G (BioGRID) [PMID 34079125]; PRKCI (BioGRID) [PMID 35831314]; PRKN (BioGRID) [PMID 35256949]; PRKRA (BioGRID) [PMID 33961781]; PSG11 (BioGRID) [PMID 33961781].
TRIP12 interacts with PTF1A (BioGRID) [PMID 25355311]; QKI (BioGRID) [PMID 33961781]; RAB6A (IntAct) [PMID 26496610]; RAF1 (BioGRID) [PMID 36244648]; RFXANK (BioGRID) [PMID 33961781]; RNF123 (BioGRID) [PMID 29676528]; RNF168 (IntAct/BioGRID) [PMID 22884692]; RP2 (IntAct/BioGRID) [PMID 26186194, 28514442, 33961781]; RPA1 (BioGRID) [PMID 24332808]; RPA2 (BioGRID) [PMID 24332808]; RPA3 (BioGRID) [PMID 24332808]; RPL11 (BioGRID) [PMID 33961781]; RPL3 (BioGRID) [PMID 33961781]; RPL39 (IntAct/BioGRID) [PMID 27705803]; RPL4 (BioGRID) [PMID 33961781]; RPL6 (IntAct/BioGRID) [PMID 30021884]; RPL7A (BioGRID) [PMID 33961781]; RPSA2 (BioGRID) [PMID 33961781]; SENP3 (BioGRID) [PMID 33961781]; SERINC5 (BioGRID) [PMID 35474067]; SFN (IntAct/BioGRID) [PMID 35831314, 36931259]; SHLD2 (BioGRID) [PMID 30154076]; SIRT6 (BioGRID) [PMID 34244565]; SIRT7 (BioGRID) [PMID 22586326]; SLC16A11 (IntAct) [PMID 28666119].
TRIP12 interacts with SLFN11 (BioGRID) [PMID 33536335]; SMAD9 (IntAct/BioGRID/HPRD) [PMID 15231748]; SMARCE1 (BioGRID) [PMID 20829358]; SNCA (BioGRID) [PMID 36634849]; SNW1 (IntAct/BioGRID) [PMID 20467437]; SOX2 (BioGRID) [PMID 34732716]; SOX6 (BioGRID) [PMID 23663701]; SPCS1 (BioGRID) [PMID 33961781]; SPG11 (IntAct); SRPK2 (BioGRID) [PMID 26167880]; SRSF1 (BioGRID) [PMID 33961781]; STAG2 (BioGRID) [PMID 31010829]; STAU1 (BioGRID) [PMID 36232890]; SUZ12 (BioGRID) [PMID 27634302]; TAX1BP1 (BioGRID) [PMID 33545068]; TEAD2 (IntAct/BioGRID) [PMID 25609649]; TENT5A (IntAct/BioGRID) [PMID 26496610]; TERF2IP (BioGRID) [PMID 34079125]; THRB (HPRD) [PMID 7776974]; TIPARP (BioGRID) [PMID 35439318]; TMSB4Y (BioGRID) [PMID 33961781]; TOLLIP (BioGRID) [PMID 33961781]; TPX2 (BioGRID) [PMID 33961781]; TRADD (BioGRID) [PMID 22561347]; TRIM28 (BioGRID) [PMID 29955894].
TRIP12 interacts with TRIM67 (BioGRID) [PMID 36215168]; UBC (BioGRID) [PMID 19028681, 27182664, 29499138]; UBE2D1 (BioGRID) [PMID 9575161, 18627766, 19028681, 23663701, 33961781]; UBE2D2 (BioGRID) [PMID 29643511]; UBE2D4 (BioGRID) [PMID 33961781]; UBE2L3 (BioGRID) [PMID 9575161, 29643511, 32755579, 33567268]; UBE2L6 (BioGRID) [PMID 27684187]; UBE4B (BioGRID) [PMID 18627766]; UBXN6 (BioGRID) [PMID 33961781]; USP11 (IntAct/BioGRID) [PMID 19615732, 36490346]; USP32 (BioGRID) [PMID 33961781]; USP53 (BioGRID) [PMID 35654790]; USP7 (IntAct/BioGRID) [PMID 19615732, 27800609, 30367141, 30804394, 36243803]; VCP (BioGRID) [PMID 23383273]; VHL (IntAct/BioGRID) [PMID 26496610]; VIRMA (BioGRID) [PMID 29507755]; WDR76 (BioGRID) [PMID 27248496]; XRCC6 (BioGRID) [PMID 30585729]; YWHAB (IntAct/BioGRID) [PMID 36931259]; YWHAE (IntAct/BioGRID) [PMID 36931259]; YWHAG (IntAct/BioGRID) [PMID 36931259]; YWHAH (IntAct/BioGRID) [PMID 36931259]; YWHAQ (IntAct/BioGRID) [PMID 35831314, 36931259]; YWHAZ (IntAct/BioGRID) [PMID 35271311, 36931259]; YY1 (BioGRID) [PMID 33080340].
TRIP12 interacts with ZNF330 (BioGRID) [PMID 34079125]; ZRANB1 (BioGRID) [PMID 33853758, 35944360].